Set: daltons lymphoma cell
Species: Homo sapiens
Database: Harmonizome dataset TISSUES Text-mining Tissue Protein Expression Evidence Scores
Description: Spontaneous T cell lymphoma. (BRENDA Tissue and Enzyme Source Ontology, BTO_0004416)
Set type: tissue
Association: protein-tissue associations from automated text-mining of biomedical literature
Measurement: association by text-mining

Genes (23):
CXCL14, PAX5, CASP3, SOD2, CAT, PAX2, ZHX2, TP53, DLAT, CD19, MAPK11, ACKR5, PTPN3, TOP1, SRSF1, GGT1, EDNRB, CA9, GGT2P, ALPG, ALPL, ALPP, HSP90AA1
